Organism: Macaca mulatta
Source: Gene Ontology annotations
Aspect: biological process
Evidence codes: IEA electronic annotation

Genes annotated directly (1):
- SLC34A1 (solute carrier family 34 member 1): involved in, IEA

Further genes annotated to more specific terms (3):
- SLC39A8 (solute carrier family 39 member 8)
- PARK7 (Parkinsonism associated deglycase)
- AQP2 (aquaporin 2)

GO term: response to mercury ion
Any process that results in a change in state or activity of a cell or an organism (in terms of movement, secretion, enzyme production, gene expression, etc.) as a result of a mercury ion stimulus.
Identifier: GO:0046689
Synonyms: response to mercury
Parent terms: is a response to metal ion
Child terms with annotated genes: detoxification of mercury ion (2); cellular response to mercury ion (1)
